BL3434 (CRTC1)
Homo sapiens, Harmonizome dataset NURSA Protein Complexes

Set type: protein complex
Association: protein-protein complex associations by identification of protein in complex recovered using IP-MS
Measurement: protein complex by immuno-precipitation followed by mass spectrometry

Genes (368):
SHOC2, GPI, RAB15, AKAP8L, YWHAB, HNRNPL, PDIA6, TUBB, DDX19A, CLTC, FUBP1, RUVBL2, TKT, CSE1L, RPRD2, SRP14, KIF22, RIF1, HSPB1, HDAC2, CHTF18, BANP, KPNB1, NCAPD3, RPLP1,
FEN1, AHCTF1, FIP1L1, TARDBP, KRR1, YBX1, LMNA, S100A6, CNOT1, RAN, CARM1, COPG1, RAB33B, ZNF148, HDLBP, DMAP1, TRIM21, NUDT21, U2SURP, PPFIA4, PKM, SERPINB3, RFC1, NFRKB, TBK1,
ALDH7A1, PSAT1, DIAPH1, ANLN, EIF4A3, MTA2, PDS5A, ARFGAP3, H2AC8, HDAC1, HNRNPM, ENO1, CPSF6, SYMPK, RAVER1, MYH2, TAF6, MKI67, HSP90AA1, SF3B2, MAD1L1, SEC16A, PRDX4, CDC25A, NUP153,
SF3B3, RPL12, MSH2, HHLA1, NPM1, HSPA1L, ERCC6L, CHD5, EPRS1, CRTC1, FKBP15, SPTAN1, B3GLCT, ACTG1, LGALS7, HNRNPF, C4B, KIF23, DYNC1H1, TAF10, PPFIA2, FASN, SPTBN1, TNFRSF11B, XPO4,
YWHAG, CKAP5, HSP90B1, EP400, POLR3B, SEPTIN7, PRDX1, UBR5, PHF3, AIP, TPM1, TUBA1B, PHF8, WDHD1, TPR, SCRIB, CLASP2, PCBP2, NUP93, SHCBP1, UBA1, PHGDH, USP39, BLM, HSPA6,
SMC2, ILF2, MYL1, CCDC27, NCOR1, EHMT2, PPP2R1A, GTSE1, YWHAZ, HNRNPA1, CLTCL1, AMBRA1, MYH1, SIN3A, EIF4G1, HNRNPK, HCK, IQGAP1, SEPTIN2, SEPTIN9, GTF2IRD2B, ACTG2, RBM39, PNO1, ARFGAP2,
CHD8, TRIM28, PARP1, PPFIA1, PLOD3, RPA1, RAD50, IGFBP3, RFX5, HNRNPR, PTBP1, POLDIP3, EIF4A2, SMC3, SETD1A, CAND1, TTK, PSIP1, CCAR2, HSPA1B, UBE2NL, WRNIP1, U2AF2, CUL4B, GTF3C2,
FUS, EIF4A1, ETV6, POLR1A, KHDC4, CNOT9, PPIA, FHL3, MDC1, ACTC1, PCBP1, NOLC1, SF3B1, COPZ1, ACTL6A, RANBP2, NACC1, TPM4, RPS27A, RUVBL1, WDR36, TOP2B, HSPA2, AHNAK, SNX3,
SEPTIN6, DDX39A, ACTB, LDHA, MGA, KDM5C, DDX52, RBM25, TCP1, PLEKHM1, FIS1, SMC1A, XPO1, TTN, TBL3, RFC2, DNAJB11, UBA52, PDIA4, COASY, ARID2, KHDRBS1, KIFC1, SMARCC2, TUBA3E,
SPR, DIDO1, RABEP2, MYH6, DDX3Y, TUBB3, MRE11, TUBA1C, MATR3, NDRG1, VASP, S100A9, TSPEAR, GCN1, AHSA1, MYH4, RACGAP1, CFL2, RASIP1, KHSRP, TUBB4B, TXN, MAGED2, CCT4, HRNR,
CRTC3, KIF11, HSPA8, RFC3, VPS35, TRIP13, POLR3D, HNRNPH2, SRRM2, PYGM, NUP214, POLR1G, XYLT1, CHD4, ZBED4, TLN1, SP1, GTF3C5, HSPD1, RRM2, RPL23A, NSUN5, MSH6, COPB1, TUBB2A,
PRKDC, NOL11, CALML3, TP53BP1, PAXIP1, KPNA6, CCT3, CCDC9, PRMT5, LAMA3, GATAD2B, DDX17, DDX46, RSBN1L, NUMA1, SNRPA1, BHLHE40, CCAR1, GTF2I, TUBB6, MTCL1, DNM2, GNL3L, SMARCA4, CCT7,
DDB1, XRCC6, MLH1, CAMSAP2, EEF1A2, ALYREF, RCN1, YWHAE, HSP90AB1, EFTUD2, SNRNP200, PARG, NIBAN2, GAPVD1, RAD21, MYH8, RFC4, SNRPD3, DCD, ALDOA, DDX19B, GAPDH, MYH9, CCT5, CDC25B,
CTNND1, EMSY, EEF1A1, SCAF8, SECISBP2, PFN1, EEF1G, CKM, TRRAP, ADGRA2, HNRNPU, CCT6A, RCOR1, KDM1A, PRDX2, TPI1, CCT2, PFKP, PUF60, CHD9, DDX5, EXOC4, RGPD3, FLNA, MB,
CLASP1, TOP2A, WDR82, HCFC1, API5, KPNA1, ARHGEF2, DSP, VIM, MAP2K1, HSPA5, TPM2, RBM10, TCOF1, NELFB, TMPO, SRF, COIL
